# epidermolysis

Organism: Homo sapiens
Source: Harmonizome dataset GeneRIF Biological Term Annotations
Set type: biological term
Association: gene-biological term associations from literature-supported statements describing functions of genes
Measurement: association by literature curation

Genes (35):
- TP53 (tumor protein p53)
- CDKN2A (cyclin dependent kinase inhibitor 2A)
- FLI1 (Fli-1 proto-oncogene, ETS transcription factor)
- FN1 (fibronectin 1)
- IL31 (interleukin 31)
- HMGB1 (high mobility group box 1)
- LDLR (low density lipoprotein receptor)
- DSP (desmoplakin)
- LAMA3 (laminin subunit alpha 3)
- CHRNE (cholinergic receptor nicotinic epsilon subunit)
- SLCO1B3 (solute carrier organic anion transporter family member 1B3)
- TGFB1 (transforming growth factor beta 1)
- EXPH5 (exophilin 5)
- TGM5 (transglutaminase 5)
- LAMB3 (laminin subunit beta 3)
- MMP1 (matrix metallopeptidase 1)
- HLA-DRB1 (major histocompatibility complex, class II, DR beta 1)
- PLEC (plectin)
- G0S2 (G0/G1 switch 2)
- COL17A1 (collagen type XVII alpha 1 chain)
- DST (dystonin)
- KRT5 (keratin 5)
- VIM (vimentin)
- ITGA6 (integrin subunit alpha 6)
- COL1A1 (collagen type I alpha 1 chain)
- LAMC2 (laminin subunit gamma 2)
- KRT18 (keratin 18)
- RPS27A (ribosomal protein S27a)
- TGM2 (transglutaminase 2)
- COL16A1 (collagen type XVI alpha 1 chain)
- KRT14 (keratin 14)
- ITGB4 (integrin subunit beta 4)
- SERPINH1 (serpin family H member 1)
- IGFBP3 (insulin like growth factor binding protein 3)
- COL7A1 (collagen type VII alpha 1 chain)
